# RUTIN

Organism: Homo sapiens
Source: Harmonizome dataset DGIdb Drug Targets 2026
Set type: drug
Association: protein-drug associations by data aggregation and curation
Measurement: association by data aggregation

A rutinoside that is quercetin with the hydroxy group at position C-3 substituted with glucose and rhamnose sugar groups. (Chemical Entities of Biological Interest Ontology, CHEBI_28527)

Genes (10):
- AFP (alpha fetoprotein)
- CYP1A1 (cytochrome P450 family 1 subfamily A member 1)
- NFKB2 (nuclear factor kappa B subunit 2)
- TNF (tumor necrosis factor)
- RELA (RELA proto-oncogene, NF-kB subunit)
- NFKB1 (nuclear factor kappa B subunit 1)
- GAA (alpha glucosidase)
- POLB (DNA polymerase beta)
- POLK (DNA polymerase kappa)
- KDM4E (lysine demethylase 4E)

Link: https://dgidb.org/results?searchType=drug&searchTerms=RUTIN
